Compound: Midostaurin
Species: Homo sapiens
Database: DSigDB
Evidence: ChEMBL activity

Targets (1):
- STK32B (serine/threonine kinase 32B)
